GO term: GPI anchor phospholipase C activity
Species: Gallus gallus
Database: Gene Ontology annotations
Description: Catalysis of the reaction: glycoprotein phosphatidylinositol + H2O = phosphatidate + glycoprotein inositol, by cleavage of the  first phosphodiester bond between the phosphate and glycerol.
Identifier: GO:0140335
Synonyms: glycoprotein phospholipase C activity; glycosylphosphatidyl inositol-anchor protein phospholipase C activity; GPI-PLC activity
Parent terms: is a C-type glycerophospholipase activity
Aspect: molecular function
Evidence codes: IDA direct assay; IEA electronic annotation

Genes annotated directly (3):
- GDPD4 (glycerophosphodiester phosphodiesterase domain containing 2): enables, IEA
- GDPD5 (glycerophosphodiester phosphodiesterase domain containing 5): enables, IDA (has input RECK; part of positive regulation of neuron differentiation) PMID:23329048; IEA
- GDPD2 (glycerophosphodiester phosphodiesterase domain containing 2): enables, IEA
